# Abnormal Liver Physiology MP:0000609

Organism: Mus musculus
Source: Enrichr library MGI Mammalian Phenotype Level 4 2024
Set type: genes associated with a phenotype
Resource: http://www.informatics.jax.org/

Genes (111):
Abca5, Abcb10, Abcc2, Abcg5, Acox1, Agrp, Ahr, Angptl3, Apoa1, Apoe, Arih2, Asgr1, Atp8b1, Bbs4, Bcs1l, C1qtnf2, C1qtnf9, C3, Cav1, Ccar2, Cdk5rap3, Cebpa, Clcn3, Cluh, Colgalt1,
Cox6a1, Crtc2, Cygb, Cyp19a1, Cyp1a1, Cyp1a2, Cyp7a1, Cyp8b1, Cyth3, Dbi, Dcaf11, Dguok, Egr1, Lbp, Elovl5, Ercc1, Fah, Fas, Fgf21, Gba1, Gcgr, Gclc, Ghrh, Gjb1, Glmp,
Gpam, Gramd1c, Il10, Ilrun, Insr, Jag1, Jarid2, Kl, Klb, Ldlr, Letm1, Lpcat3, Lrp5, Lrp6, Mapk9, Mark3, Mat1a, Mcm3, Mlxipl, Mtfmt, Nadk2, Nfe2l2, Nono, Nos3, Nr0b2,
Nr1h4, Nr3c1, Nsun2, Pank1, Pemt, Pex2, Ppargc1a, Pygl, Rad18, Rbp1, Rhbdf2, Sat1, Cd36, Scarb1, Scd1, Sec24a, Senp1, Shmt1, Sirt7, Slc10a2, Slc13a5, Slc22a1, Slc26a1, Slc27a5, Slc38a10, Slc40a1,
Slc43a2, SLCO1B1, Sod2, Stat5b, Sult1a1, Tbc1d10a, Tlr4, Tnf, URAHP, Xylt2
